Organism: Candida albicans SC5314
Source: Candida Genome Database phenotype annotations

Genes whose perturbation gives this phenotype (2):
- CDR3 (Cdr3p): overexpression, aneuploid, classical genetics PMID:9393682
- MDR1 (Mdr1p): null, homozygous diploid, classical genetics PMID:8891134

Phenotype: resistance to chemicals: normal (cycloheximide)
Parent terms: is a resistance to chemicals: normal
